protein localization to plasma membrane (GO:0072659)
Caenorhabditis elegans, WormEnrichr library GO Biological Process GeneRIF

Set type: genes linked to the term through PubMed papers that mention both

Genes (96):
agef-1, ajm-1, arf-5, arx-7, atg-9, baf-1, cccp-1, ccm-3, cdc-42, cdk-1, ced-10, ced-3, chdp-1, che-10, cho-1, cki-1, cmk-1, cpna-1, ctn-1, cyk-4, dat-1, dyb-1, dys-1, eff-1, egl-19,
enu-3.1, erm-1, fos-1, gar-3, gck-1, gdi-1, glr-1, grdn-1, ina-1, lam-3, let-23, lgg-1, lgg-2, lgl-1, lin-18, lin-7, lpr-1, mec-4, mec-6, mig-10, myrf-1, myrf-2, nhx-2, npp-14, ooc-5,
par-3, par-6, pat-4, pbo-1, pmk-3, poml-1, rab-10, rab-11.1, rab-3, rab-5, rei-1, rho-1, sax-3, sax-7, slo-1, slo-2, smn-1, snf-10, snt-1, spd-2, spe-38, spe-41, sphk-1, spv-1, sup-17,
tbc-2, tcc-1, toe-2, trx-3, tsp-12, tsp-14, ttx-7, unc-101, unc-104, unc-112, unc-13, unc-2, unc-6, vab-10, vpr-1, vps-22, vps-25, vps-34, vps-36, vps-39, wve-1
